Phenotype: abdominal 6 lateral trichoid sensillum lh1
Species: Drosophila melanogaster
Database: FlyBase phenotype annotations (phenotypic class, or the anatomical structure affected)
Description: Any abdominal lateral trichoid sensillum lh1 (FBbt:00002839) that is part of some abdominal segment 6 (FBbt:00000027).
Identifier: FBbt:00002845
Synonyms: abdominal 6 lateral sensillum trichodeum lh1
Parent terms: is a abdominal lateral trichoid sensillum lh1; part of larval abdominal segment 6

Genes whose perturbation gives this phenotype (1):
- Nrg (Neuroglian): Nrg<l10> (heat sensitive) PMID:9058324
